Organism: Homo sapiens
Source: ChEA3 tissue library, lung
Content: genes co-expressed with the factor in samples of this tissue

Co-expressed genes (300):
OLAH TCEAL3 SPATS2 DYNLL1P7 IZUMO2 CTC-425K20.1 CELP CAPNS1 RPL21P42 RP11-367G18.2 RPL21P66 RP11-648O15.1 EIF2AK2 USP48 CTD-2550O8.5 CLIC4P1 BTBD10P1 SREK1IP1 RPL21P119 RWDD4P1 RPS15AP11 CTD-3214H19.12 ZNF219 HNRNPA3P4 THAP3
NUCKS1P1 RP11-203F10.6 RPL21P131 CAMK2N1 RP11-23E10.4 HVCN1 ANKRD11 IPO7P2 PPEF1 ZNF684 GNAI3 AC004953.1 NUFIP1P1 C12orf43 LYRM2 KATNAL1 RP11-737O24.3 FAM153CP IZUMO1 PTGR2 LRRD1 GRIK4 RP11-390M11.1 RP1-99E18.2 RPL21P126
RPL15P3 CTC-539A10.7 EXD1 RCL1 MTND4P6 SPIN2A FUBP3 EIF1AX LRWD1 CTC-454I21.3 RP11-82H13.2 FADS6 SLC22A9 RPL21P104 HACE1 CFAP184 RGS22 FMC1 HSPD1P7 SMARCE1P2 DNAJC16 AC073065.3 CEP170P1 FRMD8 ZNF350
GPR75-ASB3 RP11-804M7.1 AC009302.2 PROX2 AC013399.3 LGALS1 MMP24OS RP11-84O12.2 EIF2S2P5 RP4-654H19.2 CCDC163 ATMIN TUBB2BP1 RP11-507E23.1 PPP3CB MSI2 RP3-455J7.3 NACAD DAND5 TUBBP1 ZNF616 RPS7P14 SEC31B HNRNPA3P12 RPL37P2
RPL21P67 RP3-522P13.1 FRG1KP RBM20 RP13-585F24.1 GAPDHP47 RP11-613F7.1 TMCC1 SLC25A30 DDX41 LEP NPM1P27 MRPL47 MEX3B DNAJC1 ACTR3 ATF4P3 TIMM23B DDB2 RP3-406A7.3 MYO3B LHCGR ARPC3P1 RP11-112N23.1 GTF2IRD1P1
ZMYND8 PDLIM4 ZDHHC24 RPL12P2 ARHGAP1 KRTAP5-4 DNAJB7 TVP23A UEVLD YBX1P2 HOXB5 AC005154.7 DPH1 CPSF3 HSPD1P1 DNLZ RP11-248J23.5 PBX1 DNAJC19P9 RP11-26H16.1 IRAK1BP1 MBOAT2 PRRG1 ELP2 RP11-69M1.4
RP11-176H8.1 CFHR1 RDH5 PI4K2A ACTBP6 THY1 RFX4 NPY6RP LDHBP1 HRH1 PIP5K1C CHRNB4 RP11-118F2.2 CTD-2319I12.10 HSPD1P2 PI4KAP1 TASOR C8orf76 SAMD10 SUCLG1 AC110615.1 CFAP68 RNF157 AKT2 RAB5A
CASQ1 CARNS1 GAMT TUBB2A RP11-461G12.2 RP11-506B6.7 RPL32P3 CRIP2 TRMT10A CALU CHRNE PYGO1 NDUFAF8 RP11-819M15.2 GGT7 RPL7P13 HOGA1 RPL23 FAM229B SLC4A8 NECTIN3 GPR82 PAFAH1B3 KCNJ16 SMIM12
RAB29 UTP23 PGA3 MTND4P30 OGFOD3 SCN11A JAGN1 THOC5 ADIPOQ SHROOM2 ZNF252P MSANTD1 BSND RP11-492M23.2 SMAD9 RP11-486A14.1 LRRC19 WDR5 RP11-848P1.9 ACTMAP SDHC ATP5MF ZNF490 CLCC1 TATDN3
PRRT3 MTCO1P11 TCEAL6 KAT6A HOOK2 NOP14 PPM1F ZNF404 ACAN COG7 ZNF461 DUXAP7 SPTB ZSCAN12 CNBD2 FAM74A4 NINL AMOTL2 CTD-2090I13.3 MAP7D3 RP11-2I17.1 COL9A1 AC013461.1 RAI14 TARM1
PDIA3P1 POLR2I SIGLEC15 RP11-680E19.1 DTWD2 RTN4 ELFN1 HSP90AB7P PRKAA2 AC105339.1 ZNF567 RP4-583P15.15 ZDHHC14 PXDN LRRC47 VHL CNOT10 IPO5P1 PRXL2C MAGED1 SPA17 ACTN1 CAPN5 SHCBP1L RNF141
NOX4 ZNF764 ZEB1 IQCE ISG20L2 KCTD2 RP11-290O12.1 SNX22 DTD2 CNOT4 C5AR2 P3H4 FRMD1 GPR173 CMAS ZYG11B TUFM EXPH5 RARS1 PRR16 ARID1B RP11-288G3.3 RPS23P8 GALNT4 CREB3L1

Transcription factor: NACC2 (NACC family member 2)
